Organism: Mus musculus
Source: MSigDB 2026.2.Mm, Mammalian Phenotype Ontology

Members (381):
Sox8, Clock, Fgl1, Spata31f3, Fbxo7, Npy1r, Spred1, Zc3h8, Stat5a, Gpr15, Pbx1, Apbb1ip, Cd4, Tapbp, Foxn1, Ncr1, Bbc3, Prkdc, Btnl1, Il7, Grap2, Cpm, Mdm4, Lcp2, Kras,
Cyrib, Tmc8, 1700016L21Rik, Nub1, Parp1, Bcl3, Cd8b1, Dcaf12, Cd70, Crtam, Usp12, Nmt1, Diaph1, Prkcb, Bcl6b, Clpp, Slco1a5, Ccr2, Ncoa3, Elk4, H2-M3, Blnk, Paxx, Rpl22, Msi2,
Siglec1, Cytip, Ppp3cb, Rras, Hells, Fcrl2, Stat6, Ikzf1, Mettl5, Snrnp40, Snap25, Tcf12, Hbs1l, Dusp5, Pepd, Ccr6, Ptger1, Il1r2, Hcfc2, Arl4d, Ebi3, Gk5, Dgkz, Pik3c2a, Cd22,
Abcb1a, Fyn, Serf1, Themis, Cadm1, Nrde2, Card11, Lig4, Ptprc, Dnajc3, Stat1, Zbtb1, Nup210, G6pc2, Tnfrsf9, Pik3cg, Il2rb, Slco4c1, Pdcd1, St8sia1, Dclre1c, Nfkb1, Zc3h12c, Lepr, Klhl6,
Krt1, Arhgef1, Prss50, Il2, Itgb2, Nlrp1a, Ttll11, Hoxc13, Dcaf5, Bhlhe40, Serpina3g, Il23a, Tbx21, Mmp19, Cd3g, Rasa3, Duoxa2, Tom1l2, Ncf2, Grk6, Psmb11, Bclaf1, Il2rg, Trib2, Cdkn2a,
Bcl2l11, Il6st, Rasgrp1, Plcg2, Ppp5c, Hmgn5, Lgals2, Kif15, Nckap1l, Cd38, Ly75, Col3a1, Plag1, Sit1, Ptpn22, Klk10, Ccr5, Cox14, Cog6, Bcl11a, Foxp3, E2f1, Mgl2, Siglecg, Myct1,
Ccr1, Dnajc11, Kdelr1, Ube3c, Fam221a, Rorc, Cd274, Urah, Rag2, Cd74, H2-Aa, Arhgap45, Ccr4, Btbd1, Ifngr1, Agk, Fas, Sirt1, Itpkb, Nxn, Dph6, Ighg2c, Nfkb2, Il7r, Aldh1l2,
Lat, Brd2, Fnip1, Ighm, Tmprss6, Ebf1, Rhoh, Nlrc5, Mta1, Itgad, Spta1, Tg, Lmbr1l, Mbd2, Lbr, Stat2, Bahd1, Gimap5, Ebag9, S1pr1, Rac2, Itk, H2-Ab1, Nr3c1, Il15,
Pla2g2d, Zfp335, Ltbr, Slfn2, Stk4, Elmo1, Pik3r1, Ccdc88b, Cxcr2, Prmt3, Spns2, Smcr8, Cmtm4, Esr1, Clec4g, Wdr41, Spi1, Traf3ip3, Sgpl1, Tpp2, Vav1, Trp53bp1, Atm, Pigr, Havcr1,
Dock2, Ptpn6, Psmb9, Ticam1, Rag1, Dcaf15, Pdcd1lg2, Rassf2, Cdk6, Tox, Hax1, Stat5b, Gt(ROSA)26Sor, Traf2, Akap9, Syk, Ifi44, Tnfrsf1a, Mpzl2, Casp8, Prkch, Clip2, Tmem127, Pla2g10, Adrm1,
Asb7, Abcg8, Nkg7, Bcl2, Psmb10, Tnfrsf21, Coro1a, Cxcl10, Tap1, Lrrc8a, Pank2, Tnfaip3, Lck, Ifnar1, B4galnt3, Tmc6, Zeb1, Ctsl, Zbtb7b, Fam234b, Lgals3, Agtpbp1, Tcf7, Nrbp1, Ciita,
Sh2d1a, Tnf, Rel, Pip4k2c, Mavs, Tap2, Tnk2, Cpap, Sh2b3, Ncaph2, Mcl1, Id2, Acp2, Klrc1, Serpinb9, Pax1, Dbn1, Cd79b, Itgal, Ets1, Gmds, Runx3, Lair1, Bach2, Hcst,
Ctla4, Adam28, P2rx5, Zap70, Cd3e, Cd19, Cd8a, Nedd4, Cd247, Hmgb1, Abcg1, Ruvbl2, Rnf8, Pitx3, Ifng, Dock8, Dicer1, Nek8, B2m, Rgs3, Ppm1d, Usp17lc, Asah1, Lrfn2, Lgr5,
Hivep2, Gper1, Pnp, Mtor, Slc6a4, Hcn2, Il15ra, Btbd3, Nwd2, Aldh2, Gpr18, Itgam, Dck, Bmf, Pdgfra, Cd44, Unc13d, Inpp5d, Ptprb, Txnip, Cd3d, Prkcq, Ndst3, Dll1, Xrcc5,
H2-K1, Jak3, Gpatch4, Sik3, Ikbkb, Irf1, Rasgrp3, Fbxw16, B4galt3, Satb1, Nfkbia, Gimap1, Arhgef6, Slc39a3, Dpp4, Foxp2, Sash3, Tespa1, Irf8, Samd3, Lyg1, Dnajc15, Epm2a, Lag3, Bcl11b,
Rwdd1, Runx1, Cimap2, Sgsm1, Cyld, Pax5

Gene set: MP_ABNORMAL_CD8_POSITIVE_ALPHA_BETA_T_CELL_MORPHOLOGY
any structural anomaly of the regulatory subset of T lymphocytes that are involved in MHC class I restricted interactions
Exact source: MP:0005010
